# LYL1 (LYL1 basic helix-loop-helix family member)

Organism: Homo sapiens
Source: ChEA3, ARCHS4 co-expression library
Content: the 300 genes whose expression follows the factor's most closely across public RNA-seq samples

Co-expressed genes (300):
NFE2 R3HDM4 OR2W3 FERMT3 GYPC UNC13D GMPR P2RX1 DOK3 TGFB1 SLC25A39 GFI1B RAB37 PHOSPHO1 GATA1 OAZ1 WAS NCF4 SPI1 RBM38 GPSM3 HBQ1 ICAM3 ABTB1 GP1BB
YPEL3 MPP1 GP9 ITGA2B ARHGAP45 FKBP8 FLI1 SIPA1 FAM117A TSPAN32 LIMD2 RASGRP2 FAM78A TRIM58 PADI4 NT5M RIN3 S1PR4 NFAM1 SHKBP1 CBFA2T3 RAC2 CFP PTCRA STXBP2
MAX DMTN PTPN18 ZYX ARRB2 STK40 MARCHF2 MYO1F BTK GRK2 CCND3 AQP10 RHOG CD37 GRK6 RASGRP4 TAGLN2 GMIP ARHGAP4 LRRC25 SPN GRAP2 PRAM1 TAL1 LMO2
TALDO1 MBOAT7 LILRA2 VASP ADIPOR1 WIPF1 SLC39A3 INKA1 CEACAM3 RGS19 PTPN6 CXCR1 CYBA HLA-E PLEKHO1 LSP1 PTGS1 ARPC1B IFITM2 MFNG FMNL1 FES PARVG NCF1C FPR1
GP1BA RUFY1 LGALS9 EGFL7 GNAI2 CYTH4 EFHD2 FBXO7 TMEM140 HCK ATG16L2 CORO1A TNFRSF10C GGTA1P FRAT1 SYK ATP2A3 PLCB2 SECTM1 HCG27 ACRBP DPEP2 FGD3 PRSS57 SIRPB2
XK MOB3A MFSD2B NCOA4 ADAM8 PPM1F LYN CCDC88B ARRB1 H2AC6 TBXAS1 RILP SMAP2 RGS10 PRKCD RAB32 NCF1 INPP5D CXCR2 ZDHHC18 SLC25A37 KLF1 DOK1 LILRB3 TMEM91
UBXN6 FAM157A NRROS TSPAN33 HCLS1 RGS14 CXCR2P1 NADK ACAP1 ARHGAP30 CDKN2D CSK SIGLEC5 NCF1B ADGRG3 HLA-B TPST2 OSCAR TUBB1 DDX11L9 GATA2 GNA15 HACD4 GP6 DEF6
DAPP1 HSH2D LAPTM5 SELL SMIM1 ARHGAP27 HLA-C MINDY1 TREML1 PTAFR LGALS12 CAVIN2 BIN2 SMIM5 FFAR2 HHEX FGR PRKAR2B LY6G6F ADGRE3 MMP25 SELP ARHGDIB LIMS1 SERPINB1
DDX11L2 P2RY13 LILRA6 DOK2 MSRB1 RNF130 RCSD1 FAM110A AKNA ALOX12 CMTM5 ADGRE5 LILRA5 FLOT2 RGS18 PIM1 PSTPIP2 ARAP1 ABCA7 MMD OSBP2 TUBA8 SLC12A9 KCNE3 ITGB2
ALOX5 PPP1R18 FPR2 RPS6KA1 SIAH2 NBEAL2 HPS1 THEMIS2 LDLRAP1 NCF2 FRAT2 TESC NPRL3 TCIRG1 HBA1 SASH3 HRH2 SAP25 PYCARD SIRPB1 B3GNT8 APBB1IP SIGLEC14 RNF10 PTP4A2P2
UBA7 RASAL3 CARD19 GPX1 MNDA FAXDC2 WBP2 GLT1D1 LST1 ZNF467 ALAS2 TBC1D10C NT5C3A CNPY3 MAP4K2 ABHD17A DDX11L10 CLEC1B NAT8B SH3BP1 DENND3 BST1 IL17RA CPPED1 TMC8
STAT5A RAB8A GMFG CSF3R LRCH4 ESAM PROK2 PPP6R1 KLF2 RNF166 CAT HBA2 ZFP36L2 JAML PIK3CD PILRA CABP5 STAT5B ARHGAP25 EVI2B SUSD1 ARHGEF1 MYO1G SNAP23 LILRA1
